Organism: Xenopus laevis
Source: Alliance of Genome Resources disease annotations
Evidence codes: IEA electronic annotation

Associated genes (1):
- atp6v0a2.L (ATPase H+ transporting V0 subunit a2 L homeolog): implicated via orthology, IEA based on ATP6V0A2 (Hsa)

Disease: wrinkly skin syndrome
A syndrome characterized by sagging or wrinkly skin, reduced skin elasticity, delayed closure of the fontanel, typically mild developmental delay, and variable other skeletal, neurological and facial features that has material basis in homozygous or compound heterozygous mutation in the ATP6V0A2 gene on chromosome 12q24.31.
Identifier: DOID:0112171
Synonyms: WSS
Parent terms: is a autosomal recessive disease; is a syndrome; is a cutis laxa
